microRNA set: COPII vesicle coat (GO:0030127)
Species: Homo sapiens
Database: miEAA, GO Annotations indirect mature

microRNAs (511):
hsa-miR-3976, hsa-miR-374b-5p, hsa-miR-378a-3p, hsa-miR-3670, hsa-miR-378a-5p, hsa-miR-892b, hsa-miR-186-5p, hsa-miR-221-3p, hsa-miR-154-5p, hsa-miR-4282, hsa-miR-3614-5p, hsa-miR-4724-5p, hsa-miR-372-3p, hsa-miR-197-3p, hsa-miR-7113-3p, hsa-miR-7844-5p, hsa-miR-548av-5p, hsa-miR-6790-3p, hsa-miR-5584-5p, hsa-miR-3927-5p, hsa-miR-1468-3p, hsa-miR-29b-2-5p, hsa-miR-4775, hsa-miR-1305, hsa-miR-500b-3p,
hsa-miR-6854-5p, hsa-miR-6754-3p, hsa-miR-373-3p, hsa-miR-4441, hsa-miR-7160-5p, hsa-miR-204-5p, hsa-miR-3143, hsa-let-7i-5p, hsa-miR-548j-3p, hsa-miR-519a-3p, hsa-miR-7112-3p, hsa-miR-548f-5p, hsa-miR-196a-5p, hsa-miR-302e, hsa-miR-619-3p, hsa-miR-1266-5p, hsa-miR-130a-5p, hsa-miR-8052, hsa-miR-3660, hsa-miR-3679-3p, hsa-miR-3935, hsa-miR-646, hsa-miR-548g-5p, hsa-miR-148b-3p, hsa-miR-6818-3p,
hsa-miR-4316, hsa-miR-6739-5p, hsa-miR-3529-3p, hsa-miR-28-5p, hsa-let-7a-5p, hsa-miR-6134, hsa-miR-6856-5p, hsa-miR-302c-3p, hsa-miR-18b-5p, hsa-miR-887-5p, hsa-miR-23b-3p, hsa-miR-30e-5p, hsa-miR-30b-3p, hsa-miR-5693, hsa-miR-513a-3p, hsa-miR-6779-5p, hsa-miR-4763-3p, hsa-miR-655-5p, hsa-miR-593-3p, hsa-miR-4524b-5p, hsa-miR-324-3p, hsa-miR-26a-5p, hsa-miR-1343-3p, hsa-miR-579-3p, hsa-miR-4526,
hsa-miR-211-5p, hsa-miR-6864-3p, hsa-miR-377-5p, hsa-miR-192-5p, hsa-miR-4469, hsa-miR-186-3p, hsa-miR-3942-3p, hsa-miR-548k, hsa-miR-320c, hsa-miR-222-5p, hsa-miR-3121-3p, hsa-miR-4273, hsa-miR-6838-5p, hsa-miR-548x-3p, hsa-miR-122b-5p, hsa-miR-4458, hsa-let-7b-3p, hsa-miR-4748, hsa-miR-4666a-3p, hsa-miR-183-5p, hsa-miR-1200, hsa-miR-3151-5p, hsa-miR-6890-3p, hsa-miR-539-5p, hsa-miR-30c-1-3p,
hsa-miR-548aj-5p, hsa-miR-30a-5p, hsa-miR-15b-5p, hsa-miR-30c-5p, hsa-miR-4646-3p, hsa-miR-6791-3p, hsa-miR-27b-3p, hsa-miR-525-5p, hsa-miR-142-3p, hsa-miR-6835-3p, hsa-miR-760, hsa-miR-429, hsa-miR-4659b-3p, hsa-let-7b-5p, hsa-miR-6759-5p, hsa-miR-130b-3p, hsa-miR-3977, hsa-miR-892c-5p, hsa-miR-660-3p, hsa-miR-652-3p, hsa-miR-22-5p, hsa-miR-3689a-3p, hsa-miR-4430, hsa-miR-331-3p, hsa-miR-4780,
hsa-miR-371b-3p, hsa-miR-888-3p, hsa-miR-4312, hsa-miR-6778-3p, hsa-miR-4635, hsa-miR-3622a-3p, hsa-miR-512-3p, hsa-miR-4803, hsa-miR-98-3p, hsa-miR-511-3p, hsa-miR-424-5p, hsa-miR-129-5p, hsa-miR-8055, hsa-miR-449a, hsa-miR-200c-3p, hsa-miR-3929, hsa-miR-485-5p, hsa-miR-1913, hsa-miR-4524a-5p, hsa-miR-423-5p, hsa-miR-3672, hsa-miR-548ah-3p, hsa-miR-1301-3p, hsa-miR-3160-5p, hsa-miR-664b-3p,
hsa-miR-641, hsa-miR-676-5p, hsa-miR-2113, hsa-miR-3617-5p, hsa-miR-548u, hsa-miR-29c-3p, hsa-miR-1909-5p, hsa-miR-6086, hsa-miR-34a-5p, hsa-miR-125b-2-3p, hsa-miR-3663-5p, hsa-miR-3185, hsa-miR-320b, hsa-miR-4421, hsa-miR-33b-3p, hsa-miR-605-5p, hsa-miR-4265, hsa-miR-6501-3p, hsa-miR-8054, hsa-miR-4464, hsa-miR-548aw, hsa-miR-520d-3p, hsa-miR-6728-5p, hsa-miR-302b-5p, hsa-miR-6873-5p,
hsa-miR-3135b, hsa-miR-4671-3p, hsa-miR-513b-5p, hsa-miR-7152-5p, hsa-miR-5700, hsa-miR-6837-3p, hsa-miR-378c, hsa-miR-6817-3p, hsa-miR-8079, hsa-miR-3622b-3p, hsa-miR-4777-3p, hsa-miR-4473, hsa-miR-548l, hsa-miR-520b-3p, hsa-miR-4773, hsa-miR-302a-3p, hsa-miR-4659a-3p, hsa-miR-139-5p, hsa-miR-4735-3p, hsa-let-7c-5p, hsa-miR-6742-3p, hsa-miR-7158-3p, hsa-miR-148a-3p, hsa-miR-9-3p, hsa-let-7a-3p,
hsa-miR-6747-3p, hsa-miR-7161-5p, hsa-miR-504-3p, hsa-miR-212-5p, hsa-miR-6876-5p, hsa-miR-4296, hsa-miR-4722-3p, hsa-miR-30b-5p, hsa-miR-124-3p, hsa-miR-1272, hsa-miR-873-3p, hsa-miR-759, hsa-miR-122-5p, hsa-miR-4500, hsa-miR-188-5p, hsa-miR-561-3p, hsa-miR-149-5p, hsa-miR-6888-5p, hsa-miR-4315, hsa-miR-6733-5p, hsa-miR-6868-5p, hsa-miR-3666, hsa-miR-6818-5p, hsa-miR-6878-3p, hsa-miR-1207-5p,
hsa-miR-6852-5p, hsa-miR-23b-5p, hsa-miR-26a-2-3p, hsa-miR-6851-5p, hsa-miR-6758-5p, hsa-miR-6793-3p, hsa-miR-454-3p, hsa-miR-548ad-3p, hsa-miR-556-5p, hsa-let-7g-5p, hsa-miR-381-3p, hsa-miR-374a-5p, hsa-miR-891a-3p, hsa-miR-3133, hsa-miR-4684-5p, hsa-miR-3065-5p, hsa-miR-222-3p, hsa-miR-1278, hsa-miR-4680-5p, hsa-miR-1183, hsa-miR-6821-3p, hsa-miR-4736, hsa-miR-6829-3p, hsa-miR-20a-5p, hsa-miR-758-3p,
hsa-miR-6742-5p, hsa-miR-4709-3p, hsa-miR-449b-5p, hsa-miR-659-3p, hsa-miR-1206, hsa-miR-215-5p, hsa-miR-3665, hsa-miR-4286, hsa-miR-4757-5p, hsa-miR-208b-5p, hsa-miR-5010-3p, hsa-miR-4764-5p, hsa-miR-4677-5p, hsa-miR-27b-5p, hsa-miR-4447, hsa-miR-4322, hsa-miR-93-5p, hsa-miR-1976, hsa-miR-4422, hsa-miR-520e-3p, hsa-miR-548aj-3p, hsa-miR-548aq-3p, hsa-miR-623, hsa-miR-6783-3p, hsa-miR-656-3p,
hsa-miR-592, hsa-miR-610, hsa-miR-5699-3p, hsa-miR-335-5p, hsa-miR-520f-3p, hsa-miR-127-3p, hsa-miR-382-5p, hsa-miR-365a-5p, hsa-miR-27a-3p, hsa-miR-15a-5p, hsa-miR-4255, hsa-miR-221-5p, hsa-miR-7156-5p, hsa-miR-23a-3p, hsa-miR-4772-3p, hsa-miR-4707-3p, hsa-miR-519b-3p, hsa-miR-1285-5p, hsa-miR-653-3p, hsa-miR-301b-3p, hsa-miR-3689b-3p, hsa-miR-6853-3p, hsa-miR-302d-3p, hsa-miR-497-5p, hsa-miR-6830-3p,
hsa-miR-29b-3p, hsa-miR-4476, hsa-miR-6131, hsa-miR-3652, hsa-miR-4518, hsa-miR-7162-3p, hsa-miR-6788-5p, hsa-miR-520c-3p, hsa-miR-5003-3p, hsa-miR-5694, hsa-miR-519e-3p, hsa-miR-4295, hsa-miR-5698, hsa-miR-106b-5p, hsa-miR-1273h-5p, hsa-miR-6780a-5p, hsa-miR-4270, hsa-miR-627-3p, hsa-miR-590-3p, hsa-miR-519c-3p, hsa-miR-7106-5p, hsa-miR-3156-5p, hsa-miR-6739-3p, hsa-miR-6749-3p, hsa-miR-6759-3p,
hsa-miR-627-5p, hsa-miR-23a-5p, hsa-miR-6744-3p, hsa-miR-412-3p, hsa-miR-6500-3p, hsa-miR-548n, hsa-miR-329-5p, hsa-let-7e-5p, hsa-miR-503-5p, hsa-miR-513c-3p, hsa-miR-99a-5p, hsa-miR-4733-3p, hsa-miR-6880-5p, hsa-miR-2355-5p, hsa-miR-583, hsa-miR-8063, hsa-miR-1277-5p, hsa-miR-3679-5p, hsa-miR-203b-3p, hsa-miR-211-3p, hsa-miR-5196-3p, hsa-miR-1294, hsa-miR-4728-5p, hsa-miR-515-3p, hsa-miR-335-3p,
hsa-miR-1185-5p, hsa-miR-20b-5p, hsa-miR-98-5p, hsa-miR-208a-5p, hsa-miR-5692a, hsa-miR-7150, hsa-miR-3689c, hsa-miR-1304-3p, hsa-miR-6866-3p, hsa-miR-6727-3p, hsa-miR-6871-5p, hsa-miR-6729-3p, hsa-miR-4425, hsa-miR-149-3p, hsa-miR-1252-5p, hsa-miR-451a, hsa-let-7f-1-3p, hsa-miR-3662, hsa-miR-6882-5p, hsa-miR-3128, hsa-miR-1281, hsa-miR-548ae-3p, hsa-miR-665, hsa-miR-19b-3p, hsa-miR-6873-3p,
hsa-miR-607, hsa-miR-16-5p, hsa-miR-6754-5p, hsa-miR-320a-3p, hsa-miR-34b-3p, hsa-miR-3132, hsa-let-7d-5p, hsa-miR-3605-5p, hsa-miR-29a-3p, hsa-miR-18a-3p, hsa-miR-30c-2-3p, hsa-miR-301a-3p, hsa-miR-615-3p, hsa-miR-195-5p, hsa-miR-1245b-3p, hsa-miR-4637, hsa-miR-6895-3p, hsa-miR-597-5p, hsa-miR-455-3p, hsa-miR-491-5p, hsa-miR-1245a, hsa-miR-3074-5p, hsa-miR-4714-3p, hsa-miR-18a-5p, hsa-miR-3148,
hsa-miR-510-5p, hsa-miR-4654, hsa-miR-26a-1-3p, hsa-miR-6507-5p, hsa-miR-2116-5p, hsa-miR-105-5p, hsa-miR-30d-5p, hsa-miR-548au-3p, hsa-miR-6513-3p, hsa-miR-4472, hsa-miR-193b-3p, hsa-miR-511-5p, hsa-miR-7847-3p, hsa-miR-498-5p, hsa-miR-505-3p, hsa-miR-296-3p, hsa-miR-2053, hsa-miR-202-3p, hsa-miR-7851-3p, hsa-miR-3689d, hsa-miR-5002-5p, hsa-miR-181b-5p, hsa-miR-4711-5p, hsa-miR-34c-5p, hsa-miR-365b-5p,
hsa-miR-21-5p, hsa-miR-6883-5p, hsa-miR-6516-3p, hsa-miR-300, hsa-miR-3606-3p, hsa-miR-302c-5p, hsa-miR-7853-5p, hsa-miR-302d-5p, hsa-miR-570-3p, hsa-miR-155-5p, hsa-miR-375-3p, hsa-miR-6732-3p, hsa-miR-3180-5p, hsa-miR-200b-3p, hsa-miR-520a-3p, hsa-miR-17-5p, hsa-miR-6879-3p, hsa-miR-6796-5p, hsa-miR-197-5p, hsa-miR-150-5p, hsa-miR-548x-5p, hsa-miR-6780b-3p, hsa-miR-125b-5p, hsa-miR-205-3p, hsa-miR-5087,
hsa-miR-548v, hsa-miR-924, hsa-miR-4694-3p, hsa-miR-582-5p, hsa-miR-4287, hsa-miR-365a-3p, hsa-let-7f-5p, hsa-miR-5187-5p, hsa-miR-520a-5p, hsa-miR-4634, hsa-miR-6800-3p, hsa-miR-5009-3p, hsa-miR-143-5p, hsa-miR-371a-3p, hsa-miR-7110-3p, hsa-miR-4795-3p, hsa-miR-4745-5p, hsa-miR-3199, hsa-miR-519d-3p, hsa-miR-4481, hsa-miR-648, hsa-miR-3671, hsa-miR-3163, hsa-miR-92a-3p, hsa-miR-302b-3p,
hsa-miR-218-5p, hsa-miR-216a-5p, hsa-miR-8073, hsa-miR-8080, hsa-miR-640, hsa-miR-4769-5p, hsa-miR-452-3p, hsa-miR-939-3p, hsa-miR-6794-3p, hsa-miR-4279, hsa-miR-130a-3p, hsa-miR-6884-5p, hsa-miR-320d, hsa-miR-4685-3p, hsa-miR-4650-3p, hsa-miR-877-5p, hsa-miR-5696, hsa-miR-6499-3p, hsa-miR-4478, hsa-miR-24-3p, hsa-miR-6755-5p, hsa-miR-548am-3p, hsa-miR-6832-3p, hsa-miR-4696, hsa-miR-6785-5p,
hsa-miR-3153, hsa-miR-6845-3p, hsa-miR-23c, hsa-miR-6799-5p, hsa-miR-196a-3p, hsa-miR-4433b-5p, hsa-miR-4668-5p, hsa-miR-6867-3p, hsa-miR-383-3p, hsa-miR-125a-3p, hsa-miR-4429
